Structure: T12 nucleus pulposus
Species: Mus musculus
Database: Alliance of Genome Resources curated wild-type expression
Identifier: EMAPA:19524
Parent terms: is a nucleus pulposus; part of T12 intervertebral disc
Aspect: anatomical structure

Genes expressed here (2):
- Cdh2 (cadherin 2): (TS23, RNA in situ) PMID:21267068
- Eif2b1 (eukaryotic translation initiation factor 2B, subunit alpha): (TS23, RNA in situ) PMID:21267068
